# MP_SMALL_PROSTATE_GLAND

Organism: Mus musculus
Source: MSigDB 2026.2.Mm, Mammalian Phenotype Ontology

reduced size of the gland in males that secretes part of the seminiferous fluid

Members (13):
- Star (steroidogenic acute regulatory protein)
- Ncoa1 (nuclear receptor coactivator 1)
- Ube3a (ubiquitin protein ligase E3A)
- Lhx3 (LIM homeobox protein 3)
- Egr1 (early growth response 1)
- Trim9 (tripartite motif-containing 9)
- Rln1 (relaxin 1)
- Srd5a2 (steroid 5 alpha-reductase 2)
- Lhb (luteinizing hormone beta)
- Kiss1r (KISS1 receptor)
- Psap (prosaposin)
- Ar (androgen receptor)
- Lhcgr (luteinizing hormone/choriogonadotropin receptor)

Exact source: MP:0002774
